# CENPT (centromere protein T)

Organism: Homo sapiens
Source: ChEA3 tissue library, endocrine glands
Content: genes co-expressed with the factor in samples of this tissue

Co-expressed genes (300):
RHOT2 LCAT TAF1C ARHGAP33 AAAS MATCAP1 INO80E ZDHHC8 RPL23P2 VARS2 SPSB3 KAT2A AUP1 ZNF692 YJU2B NPIPA1 KIFC2 ROBO3 TMEM259 TBC1D3L MED25 ENTPD6 PRR14 ADAMTS13 HSF4
ACAP3 FAM193B FGF17 CDK11A GNB3 ENGASE PABPN1 PILRB TRMT2A SNRNP70 ANAPC2 CAPN10 SH2B1 SRRT AKAP8L MICALL2 PCBP4 RP11-274B21.4 CCNL2 HDAC10 ZNF513 FAM156B TELO2 ATN1 GTF2IP23
AC138969.4 REG1A ZMIZ2 MTMR11 RABGGTA MAPK8IP3 CFAP73 TMEM198B TAFAZZIN CDK11B MLXIPL CLASRP WHRN AGAP3 STX10 ANKRD24 PPP1R35 AKAP17A ANO8 SLC25A28 TCIRG1 COL22A1 AHSA2P TRMU MUC6
CDK9 CRNN NFATC4 REG1B TBKBP1 SH3GLB2 SGSM2 ACADVL DDX39A MIB2 TRIM45 ACCS SMARCB1 PRPF40B NOXA1 HMGN3 LUC7L RSAD1 FBRS VWA5B2 GTPBP6 TAF6L FASTK HNRNPA2B1 NPRL2
NUDT2 AJM1 PPFIA3 TSPYL2 RP11-22B23.1 PPP2R5B AC093838.4 RP5-966M1.6 WDR6 MRPL41 ATXN7L2 CXXC1 FASTKD3 GABBR1 MZT1 LMF1 MTMR9LP RBM6 PAXX DPY19L2P4 BCS1L CELF3 CRACR2B INS METAP1D
ALLC RP11-231C14.4 DDX41 ZKSCAN4 AP1G2 PTPRVP RABEP2 HNRNPA1L2 ADGRB1 RP11-168A11.4 NAT1 RP11-1212A22.4 MXD3 PIGQ CROCC CHD5 PMPCA ZNF580 BRSK1 NPIPB3 BEGAIN FBXL6 PICK1 LRCH4 NEK3
REXO1 TEKT4P2 PNN DVL3 LZTR1 DCAF15 DTX3 CDC37 SLC75A1 KLK3 FAM86MP POLR2J BRME1 IGLV5-52 TUBGCP6 PBX2 NSMF GML TSPOAP1 ZSCAN26 SFT2D1 GIGYF1 PRKRIP1 GPS1 RP11-744D14.1
CIB4 GOLGA6L10 MLF2 THAP7 SUPT5H ME3 OXER1 FPGS GTF2H4 TBC1D3G INPPL1 CTD-2021A8.3 CHADL DMPK RP11-5A19.5 RALYL FEV MT-CO2 CRYBA2 SAP30BP NT5DC2 AMT PRPF39 ULK3 PHOX2A
PLA2G1B ZFTRAF1 REEP4 INSRR PNKP APBB3 CHKB NFU1 HEXD SCNN1D KCNQ2 HNRNPH3 SLC9A3 RNF31 VPS9D1 SART1 SMIM10 FAM50A EIF4A2P1 ZNF511 DUS1L HSPB6 CH17-431G21.1 CDK5RAP3 NPIPA7
SDR39U1 ATP23 TMEM255B AC105402.3 NCKAP5L PDCL3P5 HMGB2P1 MMP21 RP11-54D18.2 HDAC6 RPL21P2 RUSC2 PLA2G6 ASIC3 FRG1DP RXRB IDUA UBE2C ALG1L11P SPATA20 GDI1 COASY IZUMO4 PPP1R12C CH507-9B2.9
RP11-561C5.4 AC087650.1 CRTC2 ACIN1 LIME1 CREM CSNK1G2 CLCN7 VPS16 CRELD1 RHOXF1P3 NDUFC2 DCST2 ZNF512B S100Z RP11-51F16.9 SST ATP5PBP3 NPEPL1 CCT5P2 KIR2DP1 TNK2 PSMC1P8 COMTD1 TYK2
RPRM MINK1 RPL5P20 RP3-477M7.5 KB-1247B1.1 ALG1L10P TMEM161A CFAP96 ADAMTS10 MRPL28 MT-CO3 SNRPEP3 RP11-778J16.2 TRAPPC14 GPR17 RPS10P20 GOLGA6L9 DYNLL1P2 AKT1 RP4-761I2.5 TESK1 ZNF76 ATP5MC1P4 ADAM1A RP11-734E19.1
